MP:0002582 disorganized extraembryonic tissue
Mus musculus, Enrichr library MGI Mammalian Phenotype 2017

Set type: genes associated with a phenotype

Genes (19):
- Acvr1b (activin A receptor, type 1B)
- Adamts9 (ADAM metallopeptidase with thrombospondin type 1 motif 9)
- Bmpr2 (bone morphogenetic protein receptor type 2)
- Cul3 (cullin 3)
- Dab2 (disabled 2, mitogen-responsive phosphoprotein)
- Gins1 (GINS complex subunit 1)
- Hnf1b (HNF1 homeobox B)
- Htt (huntingtin)
- Mapk1 (mitogen-activated protein kinase 1)
- Mtch2 (mitochondrial carrier 2)
- Nanog (Nanog homeobox)
- Nf2 (neurofibromin 2)
- Arc (activity regulated cytoskeletal-associated protein)
- Pofut2 (protein O-fucosyltransferase 2)
- Smad4 (SMAD family member 4)
- Tfap2c (transcription factor AP-2, gamma)
- Tln1 (talin 1)
- Tsg101 (tumor susceptibility gene 101)
- Ugcg (UDP-glucose ceramide glucosyltransferase)
